GO term: epinephrine secretion
Species: Bos taurus
Database: Gene Ontology annotations
Description: The regulated release of epinephrine by a cell. Epinephrine is a catecholamine hormone secreted by the adrenal medulla and a neurotransmitter, released by certain neurons and active in the central nervous system.
Identifier: GO:0048242
Synonyms: adrenaline secretion
Parent terms: is a catecholamine secretion
Aspect: biological process
Evidence codes: IBA biological aspect of ancestor

Genes annotated directly (1):
- VIP (vasoactive intestinal peptide): involved in, IBA
